Organism: Mus musculus
Source: Alliance of Genome Resources disease annotations
Evidence codes: IEA electronic annotation; TAS traceable author statement

Associated genes (1):
- P2rx2 (purinergic receptor P2X, ligand-gated ion channel, 2): implicated via orthology, IEA based on P2RX2 (Hsa) | implicated, TAS (P2rx2<em1Xzl>) PMID:33791800

Disease: autosomal dominant nonsyndromic deafness 41
An autosomal dominant nonsyndromic deafness that is characterized by postlingual onset with flat progressive hearing loss and has material basis in autosomal dominant inheritance of heterozygous mutation in the purinergic receptor P2X 2 gene (P2RX2) on chromosome 12q24.
Identifier: DOID:0110567
Synonyms: autosomal dominant deafness 41; AUTOSOMAL DOMINANT NONSYNDROMIC HEARING LOSS 41; DFNA41; P2RX2-related condition
Parent terms: is a autosomal dominant nonsyndromic deafness
